Compounds and their targets, Probes & Drugs
Organism: Homo sapiens
Each line gives the genes, then the name.

KISS1R (biochemical pActivity 6.03; cellular pActivity 8.44) -> PD127861
KISS1R (cellular pActivity 8.6) -> Kisspeptin-10 (mouse, rat)
KISS1R (cellular pActivity 9.96) -> TAK-683
KIT (biochemical pActivity 5.88) -> SR-26050
KIT (biochemical pActivity 6.52; cellular pActivity 6.7) -> PD183416
KIT (biochemical pActivity 6.52; cellular pActivity 8.0) -> DATELLIPTIUM
KIT (biochemical pActivity 6.56) -> PD243684
KIT (biochemical pActivity 7.11); CSF1R (inhibitor; biochemical pActivity 6.35); PDGFRA (biochemical pActivity 5.85) -> pimicotinib
KIT (biochemical pActivity 7.2; cellular pActivity 8.0); FGFR3 (biochemical pActivity 6.3); PDGFRA (biochemical pActivity 6.16) -> ELLIPTINIUM
KIT (biochemical pActivity 7.2; cellular pActivity 8.0); PDGFRA (biochemical pActivity 6.22); FGFR3 (biochemical pActivity 6.4) -> PD069757
KIT (biochemical pActivity 7.37); ABL1 (biochemical pActivity 4.96); BCR (biochemical pActivity 4.96) -> PD129425
KIT (biochemical pActivity 7.72); DDR1 (inhibitor; biochemical pActivity 8.48); DDR2 (biochemical pActivity 8.48; cellular pActivity 8.06) -> DDR Inhibitor
KIT (cellular pActivity 5.33) -> PD120861
KIT (inhibitor); SRC (inhibitor) -> Phosphonotyrosine
KIT (inhibitor; biochemical pActivity 7.48) -> CHMFL-KIT-8140
KIT (inhibitor; biochemical pActivity 7.55) -> bezuclastinib
KIT (inhibitor; biochemical pActivity 7.7; cellular pActivity 7.47) -> LABUXTINIB
KIT (inhibitor; biochemical pActivity 8.11); ABL1 (inhibitor; biochemical pActivity 7.33); ABL2 (inhibitor; biochemical pActivity 7.11) -> risvodetinib
KIT (inhibitor; covalent) -> PD194492
KLF10 (cellular pActivity 4.4) -> PD120890
KLF4 (inhibitor) -> APTO-253
KLF5 (cellular pActivity 5.28) -> ML264 Analog
KLF5 (cellular pActivity 7.27) -> ML264
KLHDC2 (binding agent; biochemical pActivity 8.7) -> KYH1872
KLHL12 (binding agent; biochemical pActivity 6.32) -> compound 7k [PMID: 41906311]
KLHL20 (biochemical pActivity 6.22) -> BTR2000 (TFA)
KLK14 (biochemical pActivity 7.0); KLK5 (biochemical pActivity 6.3); KLK7 (biochemical pActivity 7.14) -> PD217919
KLK2 (inhibitor; biochemical pActivity 5.85) -> hK2p01 derivative KLK2 inhibitor
KLK3 (biochemical pActivity 6.67); F2 (biochemical pActivity 6.39) -> CDD-3290
KLK3 (inhibitor; biochemical pActivity 7.14) -> PMID23692593C20
KLK3 (modulator) -> Motexafin lutetium
KLK5 (covalent; biochemical pActivity 4.3; cellular pActivity 4.3); NGFG (cellular pActivity 4.6) -> PD170504
KLK5 (covalent; biochemical pActivity 4.4; cellular pActivity 4.4); NGFG (cellular pActivity 4.2) -> PD170410
KLK5 (covalent; biochemical pActivity 4.4; cellular pActivity 4.4); NGFG (cellular pActivity 4.4) -> PD170500
KLK5 (covalent; biochemical pActivity 4.5; cellular pActivity 4.5) -> PD170496
KLK5 (covalent; biochemical pActivity 4.9; cellular pActivity 4.9) -> PD170498
KLK5 (covalent; biochemical pActivity 5.2; cellular pActivity 5.2) -> PD170506
KLK5 (covalent; biochemical pActivity 5.2; cellular pActivity 5.2); NGFG (cellular pActivity 5.0) -> PD170502
KLK5 (covalent; biochemical pActivity 5.4; cellular pActivity 5.4); NGFG (cellular pActivity 6.3) -> PD170510
KLK5 (covalent; biochemical pActivity 5.8; cellular pActivity 5.8); KLK6 (inhibitor; covalent) -> PD170516
